Streptomyces thioluteus: curated Gene Ontology annotations
Source: UniProt-GOA
Evidence codes: IPI physical interaction

identical protein binding (molecular function, GO:0042802)
- aurF (4-aminobenzoate N-oxygenase): enables, IPI with UniProtKB:Q70KH9 PMID:18458342
